negative regulation of protein glycosylation (GO:0060051)
Mus musculus, miEAA, GO Annotations indirect mature

microRNAs (9):
- mmu-miR-30a-5p
- mmu-miR-30b-5p
- mmu-miR-30c-5p
- mmu-miR-30d-5p
- mmu-miR-30e-5p
- mmu-miR-344d-3p
- mmu-miR-344e-3p
- mmu-miR-384-5p
- mmu-miR-410-3p
